Organism: Homo sapiens
Source: miEAA, Cellular miRNAome Highly expressed mature

microRNAs (8):
hsa-miR-92a-3p, hsa-miR-181a-5p, hsa-miR-191-5p, hsa-let-7f-5p, hsa-miR-26a-5p, hsa-miR-16-5p, hsa-miR-181b-5p, hsa-let-7a-5p

microRNA set: Highly expressed in Thymocyte CD34
